Organism: Homo sapiens
Source: Harmonizome dataset WikiPathways Pathways 2024
Set type: pathway
Association: protein-pathway associations from curated pathways
Measurement: association by literature curation

Genes (7):
- IL1B (interleukin 1 beta)
- NFKB1 (nuclear factor kappa B subunit 1)
- CTSB (cathepsin B)
- TLR4 (toll like receptor 4)
- CASP1 (caspase 1)
- PYCARD (PYD and CARD domain containing)
- NOX1 (NADPH oxidase 1)

Gene set: Nanomaterial induced inflammasome activation
Link: https://www.wikipathways.org/pathways/WP3890.html
